increased pulmonary ventilation
Mus musculus, Mouse Genome Informatics, Mammalian Phenotype annotations of single-gene genotypes

increase in the respiratory minute volume, or the total volume of gas per minute inspired or expired expressed in liters per minute; refers to the exchange of air between the total respiratory space and the environment

Identifier: MP:0005575
Synonyms: increased respiratory minute volume
Parent terms: is a abnormal pulmonary ventilation
Child terms with annotated genes: hyperventilation (1)

Genes whose perturbation gives this phenotype (17):
- Ache (acetylcholinesterase): Ache<tm1.1Pata>/Ache<tm1.1Pata> PMID:18977317; Ache<tm4Pata>/Ache<tm4Pata> PMID:18977317
- Cdh26 (cadherin-like 26): Cdh26<tm1.1(KOMP)Vlcg>/Cdh26<tm1.1(KOMP)Vlcg>
- Chrnb2 (cholinergic receptor nicotinic beta 2 subunit): Chrnb2<tm1Jpc>/Chrnb2<tm1Jpc> PMID:15450117
- Drd2 (dopamine receptor D2): Drd2<tm1Low>/Drd2<tm1Low> PMID:10956362
- Egln1 (egl-9 family hypoxia-inducible factor 1): Egln1<tm1.1Fsl>/Egln1<+> PMID:24121508; Egln1<tm2.2Fsl>/Egln1<+> PMID:24121508
- Epo (erythropoietin): Epo<Tg(TAg/Epo)134.3LCPjr>/Epo<Tg(TAg/Epo)134.3LCPjr> PMID:15878311
- Gpank1 (G patch domain and ankyrin repeats 1): Gpank1<tm1.1(KOMP)Vlcg>/Gpank1<tm1.1(KOMP)Vlcg>
- Il13 (interleukin 13): Il13<tm1.1(KOMP)Vlcg>/Il13<tm1.1(KOMP)Vlcg>
- Kcnj3 (potassium inwardly-rectifying channel, subfamily J, member 3): Kcnj3<tm1.1(KOMP)Vlcg>/Kcnj3<tm1.1(KOMP)Vlcg>
- Lta (lymphotoxin A): Lta<tm1.1(KOMP)Vlcg>/Lta<tm1.1(KOMP)Vlcg>
- Nadsyn1 (NAD synthetase 1): Nadsyn1<tm1b(KOMP)Wtsi>/Nadsyn1<tm1b(KOMP)Wtsi>
- Nipal3 (NIPA-like domain containing 3): Nipal3<tm1Pbfd>/Nipal3<tm1Pbfd> PMID:19738379
- Nos1 (nitric oxide synthase 1, neuronal): Nos1<tm1Plh>/Nos1<tm1Plh> PMID:9679181
- Phox2a (paired-like homeobox 2a): Phox2a<tm1Jbr>/Phox2a<+> PMID:17218061
- Semg1 (semenogelin 1): Semg1<tm1.1(KOMP)Vlcg>/Semg1<tm1.1(KOMP)Vlcg>
- Slc13a3 (solute carrier family 13 (sodium-dependent dicarboxylate transporter), member 3): Slc13a3<tm1b(KOMP)Wtsi>/Slc13a3<tm1b(KOMP)Wtsi>
- Trappc2 (trafficking protein particle complex 2): Trappc2<tm1.1(KOMP)Vlcg>/Y
